Organism: Mus musculus
Source: Rat Genome Database disease ontology annotations
Evidence codes: IDA direct assay; IEP expression pattern; ISO sequence orthology

Genes annotated directly (19):
- Acss2 (acyl-CoA synthetase short-chain family member 2): ISO PMID:29885404
- Cpt1a (carnitine palmitoyltransferase 1a, liver): ISO PMID:29885404
- Esr1 (estrogen receptor 1 (alpha)): ISO PMID:18285421
- Gapdh (glyceraldehyde-3-phosphate dehydrogenase): ISO PMID:29885404
- Gls (glutaminase): ISO PMID:29885404
- Hes1 (hes family bHLH transcription factor 1): ISO from CTD PMID:20038814
- Jag2 (jagged 2): ISO from CTD PMID:20038814
- Mmp3 (matrix metallopeptidase 3): treatment, IEP PMID:23035046
- Mmp9 (matrix metallopeptidase 9): ISO PMID:18760908
- Nos3 (nitric oxide synthase 3, endothelial cell): ISO PMID:11306434
- Pkm (pyruvate kinase, muscle): ISO from CTD PMID:32078667
- Rictor (RPTOR independent companion of MTOR, complex 2): ISO PMID:29885404
- Slc16a1 (solute carrier family 16 (monocarboxylic acid transporters), member 1): ISO PMID:29885404
- Srf (serum response factor): IDA PMID:12654640; ISO PMID:12654640
- Stat1 (signal transducer and activator of transcription 1): ISO PMID:15994429
- Stat3 (signal transducer and activator of transcription 3): ISO PMID:15994429
- Tsc1 (TSC complex subunit 1): ISO from OMIM; ISO from ClinVar PMID:10227394; ISO from CTD PMID:32078667
- Tsc2 (TSC complex subunit 2): ISO from OMIM; ISO from ClinVar PMID:10090883; ISO from ClinVar PMID:10205261; 3 more
- Vegfd (vascular endothelial growth factor D): ISO from CTD PMID:20038814

Disease: lymphangioleiomyomatosis
A lung disease that is characterized by progressive cystic destruction of the lung and lymphatic abnormalities, frequently associated with renal angiomyolipomas.
Identifier: DOID:3319
Synonyms: LAM; lung lymphangioleiomyomatosis; lymphangioleiomyomatoses; lymphangiomyomatoses; lymphangiomyomatosis; pulmonary lymphangioleiomyomatosis
Parent terms: is a perivascular epithelioid cell tumor; is a lung disease; is a Lymphangiomyoma
